# SAM complex

Organism: Homo sapiens
Source: Harmonizome dataset GO Cellular Component Annotations 2023
Set type: cellular component
Association: gene-cellular component associations from curated gene annotations
Measurement: association by literature curation

A large complex of the mitochondrial outer membrane that mediates sorting of some imported proteins to the outer membrane and their assembly in the membrane; functions after import of incoming proteins by the mitochondrial outer membrane translocase complex. (Gene Ontology, GO_0001401)

Genes (13):
- APOO (apolipoprotein O)
- APOOL (apolipoprotein O like)
- CHCHD3 (coiled-coil-helix-coiled-coil-helix domain containing 3)
- CHCHD6 (coiled-coil-helix-coiled-coil-helix domain containing 6)
- DNAJC11 (DnaJ heat shock protein family (Hsp40) member C11)
- HSPA9 (heat shock protein family A (Hsp70) member 9)
- IMMT (inner membrane mitochondrial protein)
- MICOS10 (mitochondrial contact site and cristae organizing system subunit 10)
- MICOS13 (mitochondrial contact site and cristae organizing system subunit 13)
- MTX1 (metaxin 1)
- MTX2 (metaxin 2)
- MTX3 (metaxin 3)
- SAMM50 (SAMM50 sorting and assembly machinery component)

Link: http://amigo.geneontology.org/amigo/term/GO:0001401
